GO term: very-low-density lipoprotein particle assembly
Species: Macaca mulatta
Database: Gene Ontology annotations
Description: The non-covalent aggregation and arrangement of proteins and lipids in the liver to form a very-low-density lipoprotein particle.
Identifier: GO:0034379
Synonyms: VLDL assembly
Parent terms: is a plasma lipoprotein particle assembly
Aspect: biological process
Evidence codes: IEA electronic annotation

Genes annotated directly: involved in, IEA (7):
- ACSL3 (acyl-CoA synthetase long chain family member 3)
- APOB (apolipoprotein B)
- CIDEB (cell death inducing DFFA like effector b)
- DGAT1 (diacylglycerol O-acyltransferase 1)
- LPCAT3 (lysophosphatidylcholine acyltransferase 3)
- SOAT1 (sterol O-acyltransferase 1)
- SOAT2 (sterol O-acyltransferase 2)
